abnormal heart left ventricle weight
Mus musculus, Mouse Genome Informatics, Mammalian Phenotype annotations of single-gene genotypes

anomaly in the average weight of the left ventricle compared to the control

Identifier: MP:0020204
Parent terms: is a abnormal heart left ventricle size
Child terms with annotated genes: increased heart left ventricle weight (26); decreased heart left ventricle weight (13)

Genes whose perturbation gives this phenotype (2):
- Cpxm2 (carboxypeptidase X, M14 family member 2): Cpxm2<tm1Lex>/Cpxm2<tm1Lex> PMID:34916661
- Lrig3 (leucine-rich repeats and immunoglobulin-like domains 3): Lrig3<tm1.1Hhed>/Lrig3<tm1.1Hhed> PMID:27009049

Further genes annotated to more specific terms (39):
Mir503hg, Thbs4, Ncor1, hlb495, Cav1, Fkbp1b, Timp4, Itgb3, Epo, Csrp3, Nedd4l, Vdr, Lmna, Gata5, Scube3, hlb521, Atp6ap2, Cox7a1, Hdnr, hlb520, Terc, Fitm1, Ldb3, Cyp2j5, Stk39,
Pnpla2, Ttn, Klk1, Atcayos, Ckm, Des, Nkx2-5, Smtn, Mylk3, Mlip, Ndufs6, Tlr2, Pla2g4a, Agtr2
